# USF3 (upstream transcription factor family member 3)

Organism: Homo sapiens
Source: ChEA3 tissue library, circulatory
Content: genes co-expressed with the factor in samples of this tissue

Co-expressed genes (300):
BMS1P1, UBN2, SHPRH, ZNF445, AGO3, ZNF37A, BAZ2B, MBD5, ARID2, CCDC125, ZNF347, PHC3, ZNF562, TCEANC2, FGF13, KMT2C, INO80D, ZNF529, ZNF37BP, POU2F1, KRABD5, SPATA6L, CCDC30, ZBTB44, ZNF280D,
STK33, KANSL1L, PFN1P2, POU5F2, SCAF11, PHIP, ZNF546, C4BPB, TIGD1, ZNF233, IGFL4, ARID1B, CYB5R4, HELB, NXNL2, AKR1B15, LHFPL5, RPAP2, EYS, KLF8, CCDC171, TRAPPC3L, OLA1P3, ACSM2A, RP11-124L9.2,
ZNF506, AC008072.1, ZNF708, RP11-455G16.1, CFAP69, DDHD1, UTS2B, FAM241A, UNC80, ZBTB37, ZNF480, AL023806.1, KLRD1, SERPINA10, BLOC1S6, SLC35A3, TAOK1, CDKL5, MKLN1, DYNAP, CNTLN, ERVW-1, REV3L, ODF2L, SMAD2,
EPPIN, CCDC122, PUS7L, CTD-2554C21.2, MTRFR, N4BP2L2, SREK1, CTD-2311M21.2, ATXN7, FTO, ATP10B, PIAS1, ZNF670-ZNF695, TMC2, KIAA0825, CYB5R5, TET2, ASPA, GADL1, ZNF791, NOPCHAP1, PCDHA4, DICER1, POLR1HASP, CLN5,
DELEC1, ACSBG1, NFAT5, ZNF638, TEX9, TRIM33, ALG10B, ZDHHC15, RP11-646I6.3, CAPS2, B4GALNT2, FAM47E, PTEN, NUFIP2, RP11-504P24.3, RP11-1023L17.1, GOLGA2P5, NHLRC2, ADH4, RP11-9J18.1, ZNF431, GLB1L3, PRDM5, ZBTB20, GALR1,
ZNF440, ZFP14, ZEB2, ZNF91, KCNV1, SNX13, OPHN1, POLK, NEDD4, EFCAB6, CFLAR, NPAP1, TTC34, EFCAB13, SMG1, ANKLE1, XRCC2, ATAD2B, RP11-226E21.4, DPY19L2P2, CPLANE1, AC024560.3, USP45, GPR155, RP11-484L7.2,
LYRM7, TPH2, RP11-153M7.3, LPP, ZNF154, APOL4, KIAA2012, PTGR2, ANKRD20A19P, PTBP2, MYO9A, HOOK3, ZSCAN30, SPEF2, PPIP5K2, RP11-33B1.1, SSBP2, ORC4, DENND6A, TBL1XR1, DLEU1, STARD9, SYT15, PPM1A, CTDSPL2,
STK3, RBM12B, AP3B2, TMEM45A, PARP15, CCDC66, PDE6A, CYP46A1, ZC3H11D, DNAJB14, TUT4, CYSLTR1, DGKH, ASB4, MYSM1, ZNF141, HELZ, ATXN3, MAGI2, HTN1, LATS1, ZBTB25, NUDT16L2P, LRIG2, LECT2,
RP11-308D16.2, L2HGDH, LINC02898, GK5, MTO1, LNPEP, ATRX, AAK1, C4orf36, LRCH3, LRRC37BP1, MIPOL1, TRDMT1, RNPC3, ZNF621, ZNF780B, VNN3P, PPP5D1P, CLOCK, SCAI, PDS5B, ZNF891, ANKRD36BP2, CREB1, BPTF,
ALG11, CARINH, LRRTM2, ZNF8, HAPSTR1, RP11-307A17.2, GABPB2, SULT1C5P, USP49, ATF7IP, BRWD1, ZNF471, SPDYE16, KPNA5, SOS1, AP002962.1, CHD9, PGBD2, MUC20, KCNB1, PTAR1, MAK, ASB3, ZNF814, SFT2D2,
ACSM2B, ZDHHC17, KMT2A, SYNE2, SPATA6, B3GAT1, ZNF439, NSD3, INTS6, RP11-749H20.3, ADCY2, DMTF1, EFHC1, INTU, RP11-386I23.1, ZNF264, RP11-453N18.1, ARL17A, CD38, NIPBL, WDPCP, CCDC148, ZNF44, RGMA, HLA-L,
RDH16, AC073333.1, ANGEL2, CA5B, ZNF611, ZNF680, TAS2R30, SCART1, FBXL4, N4BP2, ZNF780A, RCOR3, ABO, SOX5, C12orf76, TSHZ2, GATAD1, POC1B, AC092881.1, SHISA9, MED13, GPATCH2L, ZMYM2, CEP350, ZNF587
